Disease: lissencephaly 4
Species: Danio rerio
Database: Alliance of Genome Resources disease annotations
Description: A microlissencephaly characterized by lissencephaly, severe brain atrophy, extreme microcephaly, and profound intellectual disability that has material basis in homozygous or compound heterozygous mutation in the NDE1 gene on chromosome 16p13.11.
Identifier: DOID:0112235
Synonyms: LIS4; lissencephaly 4 with microcephaly
Parent terms: is a autosomal recessive disease; is a microlissencephaly; is a intellectual disability; is a microcephaly
Evidence codes: IEA electronic annotation

Associated genes (1):
- nde1 (nudE neurodevelopment protein 1): implicated via orthology, IEA based on NDE1 (Hsa)
